# protein O-linked glycosylation

Organism: Aspergillus nidulans FGSC A4
Source: Gene Ontology annotations
Aspect: biological process
Evidence codes: IBA biological aspect of ancestor; IEA electronic annotation; IMP mutant phenotype; ISS sequence or structural similarity

A glycoprotein biosynthetic process starting with the covalent linkage of carbohydrate or carbohydrate derivative unit via a glycosidic bond to the oxygen atom of a serine, threonine, hydroxylysine, hydroxyproline or tyrosine side chain in a protein, which can be further elongated with the sequential addition of sugar units resulting in the formation of a protein O-linked glycan.

Genes annotated directly (5):
- ANIA_00265 (UDP-N-acetylglucosaminyltransferase): involved in, IBA
- ANIA_02752 (glycosyltransferase family 15 protein): involved in, IEA
- pmt2 (dolichyl-phosphate-mannose-protein mannosyltransferase pmtA): involved in, IEA | acts upstream of or within, ISS PMID:19666781
- pmt4 (dolichyl-phosphate-mannose-protein mannosyltransferase): involved in, IEA | acts upstream of or within, IMP PMID:19648468; ISS PMID:19666781
- pmt1 (dolichyl-phosphate-mannose-protein mannosyltransferase pmtB): involved in, IEA

Identifier: GO:0006493
Synonyms: protein amino acid O-linked glycosylation
Parent terms: is a glycoprotein biosynthetic process
Child terms with annotated genes: protein O-linked glycosylation via mannose (3)
